# cellular response to hydroxyurea

Organism: Candida albicans SC5314
Source: Gene Ontology annotations
Aspect: biological process
Evidence codes: IMP mutant phenotype

Any process that results in a change in state or activity of a cell (in terms of movement, secretion, enzyme production, gene expression, etc.) as a result of a hydroxyurea stimulus.

Genes annotated directly (1):
- NRM1 (Nrm1p): acts upstream of or within, IMP PMID:22463761

Identifier: GO:0072711
Synonyms: cellular response to HU
Parent terms: is a response to hydroxyurea; is a cellular response to nitrogen compound
